GO term: long-chain fatty acid import into peroxisome
Species: Candida albicans SC5314
Database: Gene Ontology annotations
Description: The directed movement of a long-chain fatty acid into a peroxisome. A long-chain fatty acid has an aliphatic tail containing 13 to 22 carbons.
Identifier: GO:0015910
Synonyms: peroxisomal long-chain fatty acid import; peroxisomal long-chain fatty acid uptake
Parent terms: is a long-chain fatty acid transport; is a peroxisomal membrane transport; is a intracellular lipid transport; is a fatty acid transmembrane transport
Aspect: biological process
Evidence codes: IBA biological aspect of ancestor

Genes annotated directly (2):
- PXA1 (ATP-binding cassette long-chain fatty acid transporter): involved in, IBA
- PXA2 (ATP-binding cassette long-chain fatty acid transporter): involved in, IBA
